Set: Abacavir
Species: Homo sapiens
Database: Enrichr library PhenGenI Association 2021
Set type: genes mapped to variants associated with a trait
Resource: https://www.ncbi.nlm.nih.gov/gap/phegeni

Genes (43):
- ACTR3B (actin related protein 3B)
- AKR1B1P6 (aldo-keto reductase family 1 member B1 pseudogene 6)
- ALX4 (ALX homeobox 4)
- CASC17 (cancer susceptibility 17)
- CCNC (cyclin C)
- CYCSP40 (CYCS pseudogene 40)
- DAOA (D-amino acid oxidase activator)
- DPP6 (dipeptidyl peptidase like 6)
- ERCC4 (ERCC excision repair 4, endonuclease catalytic subunit)
- GJA1P1 (gap junction protein alpha 1 pseudogene 1)
- GPR79P (G protein-coupled receptor 79, pseudogene)
- HNRNPA1P57 (heterogeneous nuclear ribonucleoprotein A1 pseudogene 57)
- HNRNPA1P58 (heterogeneous nuclear ribonucleoprotein A1 pseudogene 58)
- IGSF10 (immunoglobulin superfamily member 10)
- IQCJ (IQ motif containing J)
- KRT18P50 (keratin 18 pseudogene 50)
- LARP1BP1 (LARP1B pseudogene 1)
- LINC00299 (long independently transcribed non-coding RNA 299)
- LINC00343 (long independently transcribed non-coding RNA 343)
- LINC01152 (long independently transcribed non-coding RNA 1152)
- LINC02694 (long independently transcribed non-coding RNA 2694)
- LINC02915 (long independently transcribed non-coding RNA 2915)
- MAF (MAF bZIP transcription factor)
- MANEA (mannosidase endo-alpha)
- NRSN1 (neurensin 1)
- OPRM1 (opioid receptor mu 1)
- PIGN (phosphatidylinositol glycan anchor biosynthesis class N)
- PIK3C2A (phosphatidylinositol-4-phosphate 3-kinase catalytic subunit type 2 alpha)
- PJA2 (praja ring finger ubiquitin ligase 2)
- PLEKHG1 (pleckstrin homology and RhoGEF domain containing G1)
- PTP4A2 (protein tyrosine phosphatase 4A2)
- PXK (PX domain containing serine/threonine kinase like)
- REEP2 (receptor accessory protein 2)
- RNA5SP431 (RNA, 5S ribosomal pseudogene 431)
- SEPTIN9 (septin 9)
- SHISA9 (shisa family member 9)
- SLC8A1 (solute carrier family 8 member A1)
- SPOCD1 (SPOC domain containing 1)
- SSR1P1 (signal sequence receptor subunit 1 pseudogene 1)
- STK32B (serine/threonine kinase 32B)
- TECRL (trans-2,3-enoyl-CoA reductase like)
- THEMIS3P (thymocyte selection associated family member 3, pseudogene)
- TSTD3P (thiosulfate sulfurtransferase like domain containing 3, pseudogene)
